detection of stimulus involved in sensory perception
Macaca mulatta, Gene Ontology annotations

The series of events involved in sensory perception in which a sensory stimulus is received and converted into a molecular signal.

Identifier: GO:0050906
Synonyms: sensory detection of stimulus; sensory perception, sensory transduction of stimulus; sensory perception, stimulus detection; sensory transduction
Parent terms: is a detection of stimulus; part of sensory perception
Child terms with annotated genes: detection of chemical stimulus involved in sensory perception (274); detection of temperature stimulus involved in sensory perception (9); detection of light stimulus involved in sensory perception (15); detection of mechanical stimulus involved in sensory perception (17)
Aspect: biological process
Further genes annotated only to more specific terms: 309
Evidence codes: IEA electronic annotation

Genes annotated directly (2):
- PPEF1 (protein phosphatase with EF-hand domain 1): involved in, IEA
- PPEF2 (protein phosphatase with EF-hand domain 2): involved in, IEA
